gonadoblastoma
Homo sapiens, Rat Genome Database disease ontology annotations

A cell type benign neoplasm that is composed_of a mixture of gonadal elements, such as large primordial germ cells, immature Sertoli cells or granulosa cells of the sex cord, and gonadal stromal cells (which comprises the granulosa, theca, and fibrocyte cells).

Identifier: DOID:3301
Synonyms: gonadoblastomas
Parent terms: is a cell type benign neoplasm; is a endocrine organ benign neoplasm; is a blastoma; is a 46,XY complete gonadal dysgenesis; is a Germ Cell and Embryonal Neoplasms; is a Gonadal Tissue Neoplasms
Evidence codes: IAGP association of genotype and phenotype

Genes annotated directly (2):
- SCN2A (sodium voltage-gated channel alpha subunit 2): IAGP from ClinVar PMID:28492532
- STAT1 (signal transducer and activator of transcription 1): IAGP from ClinVar PMID:28492532
